Organism: Arabidopsis thaliana
Source: Gene Ontology annotations
Aspect: biological process
Evidence codes: IMP mutant phenotype

Genes annotated directly (3):
- GAI (GRAS family transcription factor family protein): acts upstream of or within, IMP PMID:27621423
- RGA1 (GRAS family transcription factor family protein): acts upstream of or within, IMP PMID:27621423
- CDC2 (cell division control 2): acts upstream of or within, IMP PMID:32231254

Further genes annotated to more specific terms (7):
PAKRP1 AT3G20150 FU MKK6 MPK4 TES KINESIN-12B

GO term: meiotic cytokinesis
A cell cycle process that results in the division of the cytoplasm of a cell after meiosis, resulting in the separation of the original cell into two daughter cells.
Identifier: GO:0033206
Synonyms: cytokinesis after meiosis
Parent terms: is a cytoskeleton-dependent cytokinesis; is a meiotic cell cycle process
Child terms with annotated genes: male meiosis cytokinesis (7)
